Gene set: PMC9240351-Table1.DOCX-0-MAP4K1 MAP4K1
Species: Homo sapiens
Database: Enrichr library Rummagene kinases
Study: PMC9240351
Set type: gene sets mined from supplementary tables of open-access papers
Resource: https://rummagene.com/

Genes (33):
MDH1 XAF1 ZMAT3 SUPT5H STK40 STK32C TACC3 MAP3K7 MMP9 YAP1 ZNF148 VEGFA MATK MAPK14 MECP2 WWP1 YPEL3 WT1 MORC3 STAT5B MOB3A MCL1 SREBF1 MARCHF5 MCRS1
WNT2 MAPK12 WRN MAPKAPK5 SRSF1 SYK MAST1 ZFP36
